Organism: Homo sapiens
Source: Harmonizome dataset GO Molecular Function Annotations
Set type: molecular function
Association: gene-molecular function associations from curated gene annotations
Measurement: association by literature curation

Genes (20):
- ACSL4 (acyl-CoA synthetase long chain family member 4)
- AASDH (aminoadipate-semialdehyde dehydrogenase)
- SUCLG2 (succinate-CoA ligase GDP-forming subunit beta)
- AACS (acetoacetyl-CoA synthetase)
- ACSM4 (acyl-CoA synthetase medium chain family member 4)
- ACSM2A (acyl-CoA synthetase medium chain family member 2A)
- ACSM1 (acyl-CoA synthetase medium chain family member 1)
- ACSF3 (acyl-CoA synthetase family member 3)
- SUCLA2 (succinate-CoA ligase ADP-forming subunit beta)
- ACSS1 (acyl-CoA synthetase short chain family member 1)
- ACSM3 (acyl-CoA synthetase medium chain family member 3)
- SUCLG1 (succinate-CoA ligase GDP/ADP-forming subunit alpha)
- ACSM5 (acyl-CoA synthetase medium chain family member 5)
- ACSS2 (acyl-CoA synthetase short chain family member 2)
- ACSM6 (acyl-CoA synthetase medium chain family member 6)
- SLC27A5 (solute carrier family 27 member 5)
- ACSS3 (acyl-CoA synthetase short chain family member 3)
- ACSM2B (acyl-CoA synthetase medium chain family member 2B)
- SLC27A2 (solute carrier family 27 member 2)
- ACLY (ATP citrate lyase)

Set: acid-thiol ligase activity
Catalysis of the joining of an acid and a thiol via a carbon-sulfur bond, with the concomitant hydrolysis of the diphosphate bond in ATP or a similar triphosphate. (Gene Ontology, GO_0016878)
Link: http://amigo.geneontology.org/amigo/term/GO:0016878
